Transcription factor: che-1 (C2H2-type domain-containing protein;Transcription factor che-1) (part 3 of 3)
Species: Caenorhabditis elegans
Database: TF2DNA, genes with a predicted binding site upstream

Predicted targets, continued:
scc-1, scc-3, scd-1, scd-2, scl-1, scl-10, scl-11, scl-15, scl-17, scl-19, scl-23, scl-24, scl-25, scl-8, scl-9, scpr-1, scrm-6, scrm-7, scvp-1, scyl-1, sdc-2, sdc-3, sde-2, sdha-1, sdha-2,
sdz-11, sdz-12, sdz-14, sdz-2, sdz-24, sdz-25, sdz-27, sdz-28, sdz-30, sdz-35, sdz-7, sdz-9, seb-3, sec-10, sec-12, sec-20, sec-3, sec-31, sec-61.A, sec-61.G, sec-62, seip-1, sek-1, sek-4, sel-1,
sel-15, sel-2, sel-9, sem-2, sem-5, semi-1, sep-1, ser-2, ser-4, serp-1.1, sesn-1, set-1, set-13, set-2, set-20, set-22, set-23, set-26, set-29, set-32, set-33, set-8, set-9, sex-1, sfa-1,
sftb-1, sftd-3, sfxn-1.2, sfxn-1.4, sfxn-1.5, sfxn-2, sfxn-5, sgt-1, shc-1, shc-2, shk-1, shl-1, shpk-1, sig-7, sin-3, sir-2.2, ska-1, skn-1, sknr-1, skp-1, skpo-3, skr-14, skr-15, skr-16, skr-17,
skr-2, skr-20, skr-7, skr-9, slc-17.1, slc-17.4, slc-17.5, slc-17.7, slc-17.8, slc-25A18.1, slc-25A29, slc-25A51, slc-30A5, slc-36.5, slc-9B.1, slcf-1, sli-1, slmp-1, slr-2, slrp-1, sluh-7, sma-4, sma-5, sma-6, sma-9,
smap-1, smc-5, smd-1, smex-1, smf-1, smg-1, smg-2, smg-6, smg-7, smg-9, smgl-1, smim-14, smn-1, smoc-1, smp-2, smrc-1, smrd-1, smu-2, smvt-1, sna-1, snai-1, snap-1, snb-1, snet-1, snf-12,
snf-2, snf-5, snf-6, snf-9, snfc-5, snpc-1.1, snpc-1.3, snpc-3.1, snpc-3.4, snpc-4, snr-1, snr-3, snr-5, snr-7, snrp-27, snrp-40.1, snrp-40.2, snt-2, snt-5, snt-7, snu-23, snx-13, snx-17, soap-1, soc-3,
soem-1, sol-1, sop-3, sor-1, sorb-1, sosi-1, sox-3, sox-4, spat-2, spat-3, spch-1, spch-2, spcs-3, spd-3, spd-5, spdl-1, spe-15, spe-18, spe-29, spe-36, spe-38, spe-4, spe-40, spe-42, spe-46,
spe-49, spe-5, spe-55, spex-2, spex-3, spgt-1, sph-1, sphk-1, spi-3, spig-10, spig-12, spig-14, spig-16, spig-18, spig-20, spin-4, spk-1, spl-1, spl-2, spl-3, spo-11, spp-1, spp-11, spp-13, spp-15,
spp-17, spp-19, spp-20, spp-21, spp-29, spp-3, spp-31, spp-7, spp-9, spr-1, spr-4, sprr-2, spt-4, spt-5, sptf-2, sqd-1, sql-1, sqrd-1, sqst-3, sqst-4, sqt-1, sqv-1, sqv-7, sra-1, sra-12,
sra-14, sra-21, sra-24, sra-26, sra-27, sra-31, sra-34, sra-36, sra-38, sra-39, sra-7, sra-9, srab-11, srab-17, srab-18, srab-20, srab-21, srab-24, srab-3, srap-1, srb-1, srb-11, srb-13, srb-8, srb-9,
srbc-10, srbc-12, srbc-13, srbc-14, srbc-19, srbc-20, srbc-26, srbc-29, srbc-32, srbc-33, srbc-36, srbc-38, srbc-42, srbc-43, srbc-44, srbc-48, srbc-49, srbc-50, srbc-51, srbc-7, srbc-70, srbc-71, srbc-82, src-2, srd-1,
srd-13, srd-19, srd-26, srd-3, srd-35, srd-36, srd-4, srd-40, srd-42, srd-44, srd-46, srd-49, srd-5, srd-51, srd-61, srd-65, srd-7, srd-70, srd-71, srd-72, srd-75, srdh-1, sre-19, sre-21, sre-29,
sre-40, sre-42, sre-44, sre-48, sre-6, sre-8, srf-3, srg-1, srg-10, srg-16, srg-19, srg-2, srg-20, srg-21, srg-24, srg-30, srg-31, srg-34, srg-41, srg-44, srg-45, srg-47, srg-48, srg-50, srg-51,
srg-53, srg-66, srg-67, srg-68, srg-7, srgp-1, srh-109, srh-113, srh-118, srh-123, srh-125, srh-129, srh-132, srh-133, srh-134, srh-141, srh-142, srh-147, srh-148, srh-16, srh-165, srh-177, srh-178, srh-179, srh-18,
srh-182, srh-192, srh-193, srh-195, srh-199, srh-209, srh-211, srh-212, srh-213, srh-219, srh-22, srh-220, srh-228, srh-237, srh-24, srh-244, srh-250, srh-252, srh-258, srh-266, srh-27, srh-274, srh-279, srh-281, srh-282,
srh-286, srh-287, srh-290, srh-291, srh-292, srh-293, srh-301, srh-308, srh-31, srh-36, srh-4, srh-48, srh-51, srh-55, srh-56, srh-60, srh-61, srh-62, srh-72, srh-75, srh-79, srh-8, srh-82, srh-83, srh-88,
srh-89, sri-11, sri-12, sri-16, sri-19, sri-25, sri-30, sri-32, sri-36, sri-38, sri-4, sri-43, sri-46, sri-51, sri-57, sri-60, sri-65, sri-67, sri-69, sri-70, sri-73, sri-77, sri-9, srj-11, srj-13,
srj-18, srj-19, srj-27, srj-33, srj-38, srj-44, srj-45, srj-54, srj-55, srj-57, srj-7, srlf-13, srlf-2, srlf-26, srlf-28, srlf-31, srlf-33, srlf-37, srlf-4, srlf-6, srm-2, srn-1, sro-1, srp-1, srp-2,
srp-7, srpa-68, srr-4, srr-7, srrt-1, srsx-12, srsx-19, srsx-21, srsx-25, srsx-30, srsx-31, srsx-34, srsx-36, srsx-37, srsx-40, srsx-6, srt-1, srt-11, srt-16, srt-18, srt-2, srt-29, srt-35, srt-4, srt-40,
srt-44, srt-45, srt-47, srt-50, srt-55, srt-56, srt-6, srt-61, srt-63, srt-67, srt-72, srt-74, srt-8, srt-9, srtx-1, sru-1, sru-12, sru-13, sru-16, sru-19, sru-2, sru-21, sru-24, sru-27, sru-29,
sru-3, sru-35, sru-36, sru-42, sru-48, sru-8, sru-9, srv-1, srv-16, srv-17, srv-19, srv-26, srv-27, srv-31, srv-32, srv-8, srv-9, srw-1, srw-10, srw-107, srw-108, srw-109, srw-117, srw-127, srw-129,
srw-138, srw-143, srw-15, srw-19, srw-2, srw-22, srw-26, srw-29, srw-33, srw-36, srw-42, srw-6, srw-7, srw-75, srw-76, srw-8, srw-82, srw-83, srw-86, srw-9, srw-96, srw-98, srw-99, srx-10, srx-104,
srx-105, srx-110, srx-115, srx-118, srx-121, srx-122, srx-128, srx-131, srx-134, srx-16, srx-17, srx-20, srx-33, srx-35, srx-39, srx-4, srx-42, srx-5, srx-51, srx-55, srx-62, srx-65, srx-67, srx-73, srx-80,
srx-87, srx-92, srx-98, srxa-1, srxa-11, srxa-12, srxa-14, srxa-18, srxa-19, srxa-6, srxa-8, srz-10, srz-104, srz-105, srz-14, srz-18, srz-3, srz-38, srz-43, srz-44, srz-48, srz-5, srz-6, srz-61, srz-74,
srz-75, srz-85, ssp-16, ssp-28, ssp-37, ssq-2, ssq-3, ssr-2, sss-2, sssh-1, ssu-2, stc-1, stg-1, stg-2, sti-1, stip-1, stl-1, stn-1, stn-2, sto-1, sto-3, sto-5, str-1, str-106, str-112,
str-119, str-120, str-13, str-136, str-139, str-14, str-140, str-141, str-143, str-144, str-145, str-149, str-15, str-153, str-154, str-155, str-156, str-159, str-161, str-162, str-163, str-165, str-169, str-173, str-174,
str-180, str-185, str-187, str-188, str-19, str-190, str-199, str-205, str-207, str-208, str-209, str-211, str-222, str-223, str-23, str-231, str-233, str-244, str-245, str-248, str-254, str-258, str-262, str-267, str-30,
str-32, str-4, str-43, str-60, str-69, str-7, str-74, str-82, str-83, str-86, str-87, str-97, strl-1, suca-1, sucl-2, suds-3, suex-1, suex-2, sulp-4, sulp-6, sulp-8, sumv-1, sumv-2, sun-1, suox-1,
sup-10, sup-17, sup-26, sup-35, sup-9, sur-7, suro-1, swah-1, swan-2, sws-1, swsn-6, swsn-7, swsn-9, swt-7, syd-1, syd-9, syf-1, syf-2, syf-3, sym-2, symk-1, syp-5, syp-6, syx-16, syx-18,
syx-5, syx-6, syx-7, szy-2, szy-20, T01B4.3, T01B7.5, T01C1.4, T01C3.2, T01C3.3, T01D1.3, T01D3.3, T01G1.2, T01G1.4, T01G5.6, T01G6.1, T01G6.10, T01H3.2, T01H3.5, T02B11.4, T02B11.6, T02C1.2, T02E1.2, T02E1.6, T02E1.7,
T02E1.8, T02E9.6, T02G5.4, T02G6.1, T02G6.2, T02G6.5, T02G6.6, T02H6.11, T02H6.3, T02H6.8, T03E6.8, T03F1.12, T03F6.3, T03F6.6, T03F6.9, T03F7.5, T03G11.10, T04A11.2, T04A11.5, T04A8.13, T04A8.7, T04A8.8, T04B2.3, T04B2.7, T04B2.8,
T04C10.3, T04C12.9, T04D1.2, T04D3.5, T04D3.8, T04F3.1, T04F3.4, T04F8.9, T04H1.5, T05A1.5, T05A7.7, T05A8.1, T05A8.2, T05B11.7, T05B4.10, T05B4.12, T05B4.8, T05B4.9, T05B9.1, T05B9.2, T05C1.1, T05C1.3, T05C12.1, T05C12.8, T05C3.2,
T05D4.2, T05D4.5, T05E12.3, T05E12.6, T05E7.1, T05E7.4, T05F1.13, T05F1.15, T05F1.2, T05F1.4, T05F1.5, T05H4.3, T06A10.2, T06C10.3, T06C12.11, T06C12.12, T06D4.1, T06D8.10, T06D8.2, T06E4.5, T06F4.1, T06H11.2, T07A9.14, T07A9.15, T07C4.12,
T07D10.3, T07D3.3, T07D3.4, T07D3.6, T07D3.9, T07E3.3, T07E3.4, T07F10.3, T07F12.4, T07F8.1, T07F8.4, T07G12.2, T07H3.10, T07H3.7, T07H3.8, T08A9.13, T08B1.4, T08B2.11, T08B2.15, T08B6.9, T08D10.3, T08D10.4, T08D2.4, T08D2.6, T08D2.8,
T08G11.3, T08G2.2, T08G3.11, T08G5.3, T08H4.2, T09A12.1, T09A5.15, T09A5.4, T09A5.5, T09B4.5, T09B9.1, T09B9.4, T09D3.9, T09E11.3, T09E11.6, T09E11.9, T09E8.4, T09F3.2, T09F3.4, T09F3.5, T09F5.12, T09F5.2, T09F5.20, T10B10.8, T10B11.5,
T10B11.6, T10B5.8, T10C6.10, T10C6.2, T10C6.6, T10D4.15, T10E9.2, T10E9.6, T10F2.5, T10G3.2, T10G3.3, T10G3.8, T10H9.8, T11B7.1, T11B7.5, T11F8.1, T11F9.10, T11F9.13, T11F9.14, T11F9.21, T11F9.22, T11G6.3, T11G6.5, T12A7.6, T12A7.7,
T12A7.9, T12B3.3, T12B5.14, T12B5.15, T12C9.7, T12D8.10, T12D8.5, T12E12.6, T12F5.2, T12G3.4, T13A10.2, T13C2.2, T13C2.3, T13C2.7, T13C5.9, T13F2.4, T13G4.4, T13G4.5, T13H5.1, T14E8.2, T14G11.1, T14G8.2, T14G8.3, T14G8.4, T15B7.10,
T15D6.5, T16A9.5, T16D1.1, T16G1.2, T16G12.4, T16G12.9, T16H12.1, T16H12.13, T16H12.2, T19A5.3, T19B10.5, T19B4.5, T19C9.10, T19D12.2, T19D12.5, T19D12.6, T19D12.9, T19D2.3, T19E7.6, T19H12.2, T19H12.6, T20B12.3, T20B12.4, T20B12.5, T20B6.1,
T20D4.11, T20D4.3, T20D4.9, T20F5.6, T20F5.8, T20G5.8, T20G5.9, T21B10.4, T21B4.15, T21C9.9, T21E8.4, T22A3.6, T22B2.1, T22B2.5, T22B3.3, T22B7.4, T22B7.8, T22C1.1, T22C1.11, T22C1.12, T22C1.8, T22C1.9, T22C8.4, T22D1.18, T22D1.3,
T22D1.6, T22E5.6, T22E5.7, T22F3.7, T22F7.1, T22F7.4, T22G5.1, T22G5.3, T23B12.6, T23B7.2, T23C6.4, T23D5.8, T23D8.3, T23E1.3, T23F11.4, T23F2.2, T23F2.3, T23F2.5, T23F6.5, T23G11.1, T23G11.11, T23G4.2, T23G5.2, T23G7.2, T23G7.3,
T23H2.3, T24A6.16, T24A6.7, T24B8.4, T24B8.7, T24C12.1, T24C4.2, T24C4.5, T24D1.2, T24D1.3, T24D3.2, T24E12.10, T24G10.2, T24H10.4, T24H7.2, T24H7.8, T25B9.12, T25B9.3, T25B9.5, T25B9.8, T25D10.4, T25D3.3, T25D3.4, T25F10.1, T25F10.3,
T25G12.1, T25G12.2, T25G12.3, T26A5.6, T26A8.4, T26C11.2, T26C11.4, T26C11.9, T26C12.2, T26C5.2, T26C5.4, T26E3.10, T26E3.4, T26E3.7, T26E4.3, T26G10.3, T26G10.8, T26G10.9, T26H5.10, T26H5.11, T26H8.4, T27A1.1, T27A1.2, T27A3.5, T27A8.2,
T27A8.5, T27A8.7, T27C5.12, T27E4.7, T27E7.9, T27F6.6, T27F6.7, T27F6.8, T28A11.20, T28A11.22, T28A11.3, T28A11.5, T28A8.2, T28A8.6, T28B8.1, T28B8.3, T28C12.1, T28C6.11, T28C6.3, T28C6.5, T28C6.7, T28D6.5, T28D9.1, T28D9.11, T28D9.4,
T28F2.1, T28F3.5, T28F3.8, T28F3.9, T28F4.4, T28H10.1, T28H10.2, T28H11.8, taap-1, tads-1, taf-11.2, taf-13, taf-3, taf-6.2, taf-9, tag-115, tag-123, tag-138, tag-151, tag-164, tag-18, tag-180, tag-191, tag-229, tag-234,
tag-244, tag-266, tag-272, tag-273, tag-278, tag-280, tag-281, tag-290, tag-314, tag-321, tag-344, tag-353, tag-96, tag-97, tank-1, tap-1, tars-1, tass-1, tat-5, tax-6, tba-2, tba-8, tba-9, tbb-1, tbb-6,
tbc-1, tbc-10, tbc-14, tbc-16, tbc-19, tbc-8, tbc-9, tbcb-1, tbp-1, tbx-2, tbx-7, tceb-3, tdc-1, tdo-2, tdpo-1, teg-1, teg-4, ten-1, tent-5, tex-2, tfbm-1, tfg-1, tftc-1, tftc-3, tftc-5,
tgt-1, tgt-2, thn-1, thoc-1, thoc-7, tiar-1, tif-1A, tig-2, tig-3, timm-23, tir-1, tkt-1, tln-1, tlp-1, tmc-1, tmed-12, tmem-107, tmem-132, tmem-138, tmem-145, tmem-184, tmem-208, tmem-231, tmem-24, tni-1,
tnsl-1, toc-1, toca-2, toe-1, toe-2, tofu-5, tofu-7, toh-1, tom-1, tomm-20, tomm-40, top-1, tos-1, tpan-1, tph-1, tpi-1, tpk-1, tpra-1, tps-2, tra-2, trak-1, tram-1, trap-1, trap-3, trap-4,
trcs-1, tre-3, tre-4, tre-5, tres-1, trf-2, trim-21, trip-4, trmt-10C.1, trmt-10C.2, trp-4, trpa-1, trpa-2, trpl-5, trpp-11, trpp-3, trpp-4, trpp-8, trr-1, trt-1, trx-4, try-10, try-12, try-14, try-15,
try-16, try-3, try-4, try-6, try-7, try-8, try-9, tsct-1, tsen-34, tsen-54, tsg-101, tsp-1, tsp-10, tsp-11, tsp-12, tsp-17, tspo-1, tsr-2, ttbk-2.1, ttbk-3, ttbk-5, ttbk-7, ttc-1, ttc-37, ttc-4,
tth-1, ttll-11, ttll-5, ttm-2, ttr-16, ttr-17, ttr-19, ttr-21, ttr-22, ttr-24, ttr-27, ttr-31, ttr-34, ttr-38, ttr-40, ttr-42, ttr-43, ttr-44, ttr-45, ttr-48, ttr-52, ttr-59, ttr-8, ttx-7, ttyh-1,
tub-1, tub-2, tufm-1, twk-10, twk-13, twk-17, twk-20, twk-26, twk-28, twk-3, twk-31, twk-34, twk-35, twk-40, twk-43, twk-44, twk-45, twk-46, twk-47, twk-48, twk-49, twk-6, twk-9, txbp-3, txt-11,
txt-12, txt-17, txt-18, txt-3, txt-7, tyra-2, tyra-3, ubc-12, ubc-14, ubc-17, ubc-19, ubc-20, ubc-22, ubc-26, ubc-6, ubh-4, ubq-1, ubq-2, ubql-1, ubxn-2, ubxn-3, ubxn-4, ubxn-6, ucp-4, ucr-1,
ucr-11, ucr-2.2, ucr-2.3, uev-2, ufd-1, ufd-3, ugt-10, ugt-15, ugt-17, ugt-18, ugt-22, ugt-23, ugt-3, ugt-33, ugt-35, ugt-39, ugt-4, ugt-40, ugt-41, ugt-56, ugt-58, ugt-60, ugt-66, ugt-7, ugt-9,
ule-1, ule-2, ulp-1, ulp-5, umps-1, unc-101, unc-103, unc-105, unc-11, unc-120, unc-14, unc-15, unc-17, unc-22, unc-23, unc-24, unc-25, unc-27, unc-30, unc-32, unc-36, unc-4, unc-41, unc-42, unc-43,
unc-44, unc-46, unc-49, unc-51, unc-52, unc-53, unc-54, unc-58, unc-59, unc-61, unc-70, unc-73, unc-77, unc-78, unc-84, unc-85, unc-86, unc-87, unc-94, ung-1, unk-1, uri-1, use-1, usp-14, usp-39,
usp-5, utp-14, utp-20, uvs-1, vab-10, vab-19, vab-9, valv-1, vamp-7, vav-1, vbh-1, VC27A7L.1, VC5.1, vem-1, ven-1, ver-3, ver-4, vha-11, vha-12, vha-2, vha-20, vha-3, vha-4, vha-5, vha-6,
vit-5, vit-6, VM106R.1, vpat-1, vps-13A, vps-15, vps-35, vps-39, vps-4, vps-41, vps-45, vps-50, vps-51, vps-72, vti-1, W01A8.2, W01A8.6, W01B11.6, W01B6.3, W01C8.1, W01C8.5, W01C9.1, W01G7.4, W02A2.8, W02A2.9,
W02B3.3, W02B3.7, W02B8.1, W02D3.12, W02D7.6, W02D9.6, W02D9.7, W02F12.8, W02G9.10, W02H3.3, W02H5.1, W02H5.10, W02H5.12, W02H5.16, W02H5.8, W03A5.1, W03C9.1, W03C9.2, W03D2.11, W03D8.11, W03F8.4, W03F8.6, W03F9.11, W03F9.9, W03G1.2,
W03H9.1, W04A4.2, W04A8.5, W04A8.9, W04B5.1, W04B5.3, W04B5.5, W04C9.2, W04C9.6, W04D12.1, W04E12.2, W04E12.9, W04G3.11, W04G3.13, W04G3.7, W04G5.5, W04H10.6, W05B10.6, W05B2.2, W05B2.7, W05F2.3, W05F2.4, W05F2.6, W05F2.8, W05H7.2,
W06A11.4, W06D11.3, W06D4.3, W06G6.10, W06G6.11, W06G6.12, W06G6.17, W06G6.9, W06H8.6, W07B8.3, W07E11.1, W07G4.1, W07G4.2, W08D2.11, W08E12.2, W08E12.5, W08E12.6, W08E12.7, W08E12.9, W08F4.3, W08G11.1, W08G11.3, W08G11.5, W09B6.5, W09B7.2,
W09C2.10, W09C2.7, W09C2.9, W09C3.7, W09C5.1, W09C5.12, W09D10.4, W09D6.1, W09D6.4, W09G12.6, W09G12.8, W09G12.9, W09H1.1, W10C4.1, W10C8.4, W10C8.5, W10D9.3, W10G11.17, W10G11.19, W10G11.2, W10G11.4, W10G6.6, wac-1.1, wago-4, wah-1,
warf-1, wbp-2, wdfy-3, wdr-20, wdr-23, wdr-31, wdr-5.2, wdr-5.3, wdr-54, wdr-62, wht-1, wht-5, wrb-1, wrk-1, wrn-1, wrt-2, wrt-5, wrt-6, wrt-9, wshc-2, wshc-4, wsp-1, wve-1, wwp-1, xbx-3,
xnd-1, xnp-1, xpa-1, xpb-1, xpc-1, xpf-1, xpo-3, xrn-2, xtr-1, xtr-2, xxxp-1, Y102A11A.2, Y102A11A.9, Y102A5C.36, Y102A5C.40, Y102E9.3, Y102E9.5, Y102E9.6, Y102F5A.1, Y104H12D.2, Y105C5A.10, Y105C5A.1270, Y105C5A.1274, Y105C5A.17, Y105C5A.22,
Y105C5A.9, Y105C5B.1, Y105C5B.15, Y105C5B.23, Y105C5B.3, Y105C5B.9, Y105E8A.11, Y105E8A.14, Y105E8A.2, Y105E8A.20, Y105E8A.24, Y105E8A.32, Y105E8B.11, Y105E8B.6, Y106G6A.4, Y106G6D.3, Y106G6D.4, Y106G6E.8, Y106G6G.6, Y106G6H.16, Y106G6H.6, Y106G6H.8, Y108F1.1, Y108G3AL.2, Y10G11A.1,
Y110A2AL.10, Y110A2AL.3, Y110A2AL.5, Y110A2AL.6, Y110A2AL.7, Y110A2AL.9, Y110A2AR.1, Y110A7A.7, Y111B2A.12, Y111B2A.21, Y113G7B.11, Y113G7B.12, Y116A8A.150, Y116A8A.2, Y116A8B.1, Y116A8C.1, Y116A8C.19, Y116A8C.37, Y116A8C.38, Y116A8C.465, Y116F11B.14, Y116F11B.2, Y116F11B.6, Y116F11B.8, Y13C8A.1,
Y13C8A.4, Y15E3A.5, Y17D7B.4, Y17D7C.1, Y17D7C.6, Y17G7B.18, Y17G7B.21, Y17G7B.22, Y17G9A.3, Y18D10A.23, Y18D10A.26, Y18D10A.4, Y18H1A.15, Y18H1A.2, Y19D10A.2, Y19D10A.8, Y19D10B.4, Y1A5A.1, Y20F4.8, Y22D7AL.10, Y22D7AL.16, Y22D7AL.3, Y22D7AL.6, Y22D7AL.9, Y22D7AR.14,
Y22D7AR.3, Y22F5A.11, Y23H5B.5, Y24D9A.5, Y24D9A.7, Y24F12A.1, Y25C1A.2, Y25C1A.7, Y26D4A.5, Y26G10.1, Y27F2A.6, Y27F2A.9, Y32B12A.4, Y32B12A.5, Y32B12B.2, Y32B12C.1, Y32F6A.4, Y32G9A.5, Y34B4A.7, Y34D9A.8, Y34F4.3, Y35H6.3, Y37A1A.3, Y37D8A.16, Y37D8A.19,
Y37D8A.26, Y37D8A.4, Y37E11AL.3, Y37E11B.5, Y37E11B.7, Y37F4.1, Y37F4.5, Y37F4.6, Y37H2A.1, Y37H9A.2, Y37H9A.5, Y38A10A.11, Y38A10A.2, Y38C1AA.7, Y38C1BA.4, Y38E10A.1, Y38E10A.28, Y38E10A.8, Y38F2AL.12, Y38F2AL.6, Y38F2AR.12, Y38F2AR.3, Y38F2AR.6, Y38H6C.20, Y38H6C.21,
Y38H6C.24, Y38H6C.4, Y39A1A.10, Y39A1A.16, Y39A1A.17, Y39A1A.2, Y39A1A.20, Y39A3B.3, Y39A3CL.4, Y39A3CL.7, Y39B6A.1, Y39B6A.29, Y39B6A.30, Y39B6A.32, Y39B6A.37, Y39B6A.41, Y39B6A.43, Y39B6A.69, Y39B6A.9, Y39F10C.1, Y39F10C.2, Y39F10C.3, Y39G10AL.1, Y39G10AR.9, Y39G8B.5,
Y39G8B.7, Y39H10A.4, Y39H10A.5, Y39H10B.2, Y40C7B.5, Y40H4A.2, Y40H7A.10, Y40H7A.11, Y40H7A.2, Y40H7A.3, Y40H7A.9, Y41C4A.17, Y41C4A.22, Y41D4A.4, Y41D4A.7, Y41D4B.11, Y41D4B.24, Y41D4B.4, Y41E3.19, Y41E3.461, Y41E3.7, Y41E3.8, Y42H9AR.2, Y43C5A.3, Y43C5B.2,
Y43D4A.1, Y43D4A.2, Y43D4A.5, Y43D4A.6, Y43F4B.10, Y43F8B.13, Y43F8B.14, Y43F8B.18, Y43F8B.19, Y43F8B.2, Y43F8B.24, Y43F8C.11, Y43F8C.16, Y43F8C.3, Y43F8C.6, Y43F8C.7, Y43F8C.9, Y43H11AL.1, Y44A6C.2, Y44A6D.3, Y44A6D.5, Y44A6D.6, Y45F10A.7, Y45F10B.3, Y45F10B.59,
Y45F10B.9, Y45F10C.1, Y45F10C.4, Y45F10C.6, Y45F10D.2, Y45F10D.7, Y45G12B.2, Y45G12C.3, Y45G12C.6, Y45G5AM.3, Y45G5AM.5, Y45G5AM.9, Y46B2A.3, Y46G5A.14, Y46G5A.23, Y46G5A.34, Y46G5A.38, Y46G5A.39, Y46H3D.8, Y47A7.2, Y47C4A.1, Y47D3A.14, Y47D3A.20, Y47D3A.34, Y47D3A.5,
Y47D3B.12, Y47D7A.13, Y47D7A.15, Y47D7A.2, Y47D7A.7, Y47D9A.1, Y47D9A.5, Y47G6A.29, Y47G6A.33, Y47H10A.5, Y47H9C.12, Y47H9C.9, Y48A5A.3, Y48A6B.10, Y48A6B.3, Y48A6C.4, Y48A6C.8, Y48B6A.13, Y48C3A.5, Y48D7A.1, Y48E1B.8, Y48E1C.1, Y48E1C.2, Y48E1C.4, Y48G10A.2,
Y48G1A.1, Y48G1BL.6, Y48G1C.13, Y48G1C.8, Y48G8AL.13, Y48G8AL.15, Y48G9A.12, Y48G9A.9, Y49A3A.3, Y49A3A.4, Y49E10.10, Y49E10.18, Y49E10.25, Y49E10.27, Y49E10.30, Y49F6A.5, Y49F6B.12, Y49F6B.13, Y49F6B.6, Y49F6B.9, Y4C6A.1, Y4C6A.3, Y4C6B.3, Y50D4A.3, Y50D4A.4,
Y50D4C.5, Y50D7A.13, Y50E8A.10, Y50E8A.12, Y51A2A.5, Y51A2B.16, Y51A2B.2, Y51A2B.6, Y51A2B.8, Y51A2B.9, Y51A2D.13, Y51A2D.21, Y51B9A.14, Y51B9A.5, Y51F10.4, Y51F10.7, Y51H4A.22, Y51H4A.23, Y51H4A.8, Y51H4A.938, Y51H7C.1, Y51H7C.10, Y51H7C.12, Y51H7C.13, Y51H7C.7,
Y52B11A.3, Y52B11A.4, Y52D5A.2, Y52E8A.2, Y52E8A.6, Y53C10A.15, Y53C12A.10, Y53C12A.6, Y53C12A.7, Y53C12A.8, Y53F4A.2, Y53F4B.1, Y53F4B.10, Y53F4B.11, Y53F4B.17, Y53F4B.18, Y53F4B.23, Y53F4B.24, Y53F4B.51, Y53F4B.62, Y53F4B.9, Y53G8AL.3, Y53G8AL.4, Y53G8AM.2, Y53G8AR.5,
Y53G8AR.6, Y53G8AR.8, Y53H1B.2, Y53H1C.3, Y54E10A.6, Y54E10BL.3, Y54E10BR.2, Y54E2A.10, Y54E2A.4, Y54E2A.5, Y54E2A.9, Y54E5A.8, Y54F10AM.11, Y54F10AM.8, Y54F10AR.1, Y54F10BM.12, Y54F10BM.13, Y54F10BM.6, Y54G11A.1, Y54G11A.14, Y54G11A.4, Y54G2A.15, Y54G2A.18, Y54G2A.36, Y54G2A.40,
Y54G2A.42, Y54G2A.44, Y54G2A.48, Y54G2A.72, Y54G2A.73, Y54G9A.5, Y54G9A.7, Y54G9A.9, Y55B1AR.2, Y55B1BR.6, Y55F3AM.13, Y55F3AR.2, Y55F3BR.11, Y55F3BR.6, Y55F3C.10, Y55F3C.13, Y55H10A.2, Y56A3A.28, Y56A3A.33, Y57A10A.2, Y57A10A.24, Y57A10A.8, Y57A10B.2, Y57A10B.7, Y57A10C.10,
Y57A10C.11, Y57E12AL.1, Y57E12AL.6, Y57E12AR.1, Y57E12B.1, Y57E12B.10, Y57E12B.4, Y57G11B.2, Y57G11B.6, Y57G11C.1130, Y57G11C.1131, Y57G11C.1142, Y57G11C.1144, Y57G11C.18, Y57G11C.3, Y57G11C.30, Y57G11C.41, Y57G11C.48, Y57G11C.5, Y58A7A.3, Y59A8B.25, Y59A8B.8, Y59C2A.2, Y59E9AL.4, Y59E9AL.5,
Y59E9AR.10, Y59E9AR.2, Y59E9AR.8, Y59E9AR.9, Y59H11AR.3, Y5F2A.3, Y5H2A.4, Y60A3A.19, Y60A3A.24, Y60A9.1, Y60A9.3, Y61A9LA.10, Y61A9LA.12, Y61A9LA.4, Y61A9LA.7, Y61B8A.6, Y62E10A.20, Y62E10A.3, Y62F5A.12, Y62H9A.1, Y62H9A.10, Y62H9A.11, Y62H9A.12, Y62H9A.2, Y62H9A.3,
Y62H9A.4, Y62H9A.8, Y64H9A.2, Y65A5A.1, Y65A5A.2, Y65B4A.2, Y65B4A.7, Y65B4BL.3, Y65B4BL.6, Y65B4BL.7, Y66A7A.4, Y66A7A.9, Y66D12A.11, Y66D12A.16, Y66D12A.3, Y66D12A.30, Y66D12A.6, Y66D12A.8, Y66H1A.5, Y67D8B.1, Y67D8C.4, Y67D8C.9, Y67H2A.10, Y67H2A.2, Y67H2A.7,
Y68A4A.13, Y68A4B.3, Y69A2AR.1, Y69A2AR.12, Y69A2AR.14, Y69A2AR.18, Y69A2AR.27, Y69A2AR.32, Y69E1A.1, Y69E1A.3, Y69E1A.8, Y69H2.10, Y69H2.7, Y6B3B.1, Y6B3B.7, Y6E2A.10, Y6G8.14, Y70C5A.4, Y70C5B.1, Y71A12B.2, Y71A12C.2, Y71F9AL.1, Y71F9AL.2, Y71F9AL.8, Y71F9AL.9,
Y71F9B.2, Y71F9B.6, Y71G10AR.1, Y71G12B.10, Y71G12B.22, Y71G12B.28, Y71H2AM.14, Y71H2AM.6, Y71H2B.4, Y72A10A.1, Y73B3A.13, Y73B3A.16, Y73B3A.8, Y73B3A.9, Y73B3B.1, Y73B3B.3, Y73B6A.1, Y73B6A.2, Y73B6BL.12, Y73B6BL.23, Y73B6BL.27, Y73B6BL.288, Y73B6BL.29, Y73B6BL.37, Y73B6BL.44,
Y73C8B.1, Y73C8C.12, Y73E7A.1, Y73F4A.1, Y73F4A.2, Y73F4A.3, Y73F8A.10, Y73F8A.1159, Y73F8A.12, Y73F8A.14, Y73F8A.20, Y73F8A.22, Y73F8A.23, Y73F8A.26, Y75B12A.2, Y75B12B.10, Y75B12B.11, Y75B12B.8, Y75B7B.2, Y75B8A.31, Y75B8A.32, Y75B8A.37, Y75B8A.6, Y75B8A.8, Y75D11A.1,
Y75D11A.6, Y76B12C.9, Y76G2A.2, Y77E11A.12, Y77E11A.7, Y79H2A.2, Y7A5A.13, Y7A5A.7, Y7A5A.8, Y7A5A.9, Y80D3A.16, Y81B9A.2, Y81G3A.1, Y81G3A.2, Y81G3A.6, Y82E9BL.18, Y82E9BL.5, Y82E9BL.6, Y82E9BR.17, Y82E9BR.2, Y82E9BR.6, Y82E9BR.8, Y87G2A.16, Y87G2A.25, Y92H12A.5,
Y92H12BL.1, Y92H12BL.4, Y92H12BL.5, Y92H12BM.1, Y94A7B.11, Y94H6A.3, Y94H6A.5, Y94H6A.7, Y95B8A.6, Y97E10AR.3, Y97E10AR.8, Y97E10C.1, Y9C12A.1, Y9C9A.13, yap-1, yars-1, yif-1, ymel-1, zag-1, zak-1, ZC101.1, ZC13.2, ZC132.2, ZC132.8, ZC15.1,
ZC15.3, ZC155.4, ZC168.2, ZC190.10, ZC190.6, ZC190.8, ZC190.9, ZC196.5, ZC204.17, ZC204.6, ZC21.10, ZC21.6, ZC239.5, ZC247.2, ZC250.4, ZC250.5, ZC262.2, ZC262.5, ZC266.1, ZC317.1, ZC317.7, ZC328.5, ZC334.7, ZC374.2, ZC404.1,
ZC412.8, ZC434.10, ZC434.3, ZC434.8, ZC434.9, ZC443.2, ZC443.3, ZC443.4, ZC443.7, ZC449.1, ZC449.5, ZC449.8, ZC455.1, ZC477.10, ZC477.7, ZC487.1, ZC518.4, ZC8.6, ZC84.1, ZC84.7, zen-4, zer-1, zfp-1, zfp-3, zfr-1,
zfyv-19, zhit-1, zhp-3, zig-11, zig-13, zig-2, zim-2, zip-11, zip-3, zip-5, zip-6, zipt-11, zipt-13, zipt-16, zipt-17, zipt-7.1, zipt-9, ZK1025.3, ZK1037.6, ZK105.5, ZK1053.1, ZK1053.6, ZK1055.2, ZK1058.3, ZK1058.9,
ZK1098.12, ZK1098.2, ZK1098.6, ZK1098.9, ZK112.4, ZK1127.4, ZK1127.6, ZK1128.7, ZK1193.3, ZK1225.2, ZK1236.5, ZK1248.15, ZK1248.17, ZK1248.4, ZK1290.10, ZK1290.11, ZK1290.15, ZK1290.7, ZK1307.4, ZK1307.8, ZK1320.5, ZK1320.9, ZK1321.1, ZK154.4, ZK154.6,
ZK177.11, ZK177.3, ZK180.6, ZK185.4, ZK262.19, ZK262.4, ZK287.1, ZK287.7, ZK353.10, ZK353.5, ZK354.2, ZK354.3, ZK354.7, ZK354.9, ZK355.2, ZK355.8, ZK381.58, ZK402.1, ZK402.2, ZK418.13, ZK418.5, ZK470.14, ZK470.2, ZK470.4, ZK484.7,
ZK507.1, ZK507.3, ZK512.11, ZK512.2, ZK512.7, ZK546.2, ZK546.3, ZK546.4, ZK546.5, ZK546.7, ZK593.9, ZK6.8, ZK616.5, ZK622.1, ZK622.4, ZK632.11, ZK632.12, ZK632.14, ZK632.2, ZK643.7, ZK666.12, ZK666.15, ZK669.3, ZK673.2, ZK686.5,
ZK688.1, ZK688.10, ZK688.12, ZK688.4, ZK688.5, ZK688.9, ZK697.8, ZK721.3, ZK742.4, ZK742.6, ZK783.6, ZK792.4, ZK795.2, ZK795.3, ZK809.8, ZK809.9, ZK813.1, ZK813.2, ZK813.4, ZK813.6, ZK822.1, ZK829.9, ZK836.3, ZK84.1, ZK849.1,
ZK856.11, ZK856.16, ZK856.18, ZK856.5, ZK858.5, ZK858.6, ZK858.8, ZK896.5, ZK899.2, ZK899.7, ZK909.6, ZK909.7, ZK930.4, ZK938.10, ZK945.4, ZK945.7, ZK945.8, ZK973.1, ZK973.9, ZK994.1, zmp-2, zmp-3, zmp-4, zmp-5, zmp-6,
znf-598, znf-706, znf-782, znfx-1, ztf-1, ztf-13, ztf-18, ztf-28, ztf-29, ztf-3, ztf-6, ztf-7, ztf-8, ztf-9, zyg-1, zyx-1
